Organism: Xenopus tropicalis
Source: Gene Ontology annotations
Aspect: molecular function
Evidence codes: IBA biological aspect of ancestor; IEA electronic annotation; ISS sequence or structural similarity

Genes annotated directly (14):
- ube2s (ubiquitin conjugating enzyme E2 S): contributes to, ISS
- rlim (ring finger protein, LIM domain interacting): enables, ISS; IEA
- chfr (checkpoint with forkhead and ring finger domains, E3 ubiquitin protein ligase): enables, ISS; IBA
- cul3 (cullin 3): contributes to, ISS
- rnf146 (ring finger protein 146): enables, ISS; IBA
- maea (macrophage erythroblast attacher): enables, IEA | contributes to, IBA
- arih1 (ariadne RBR E3 ubiquitin protein ligase 1): enables, IEA; ISS
- rnf168 (ring finger protein 168, E3 ubiquitin protein ligase): enables, IEA; ISS; IBA
- dtl (denticleless E3 ubiquitin protein ligase homolog): contributes to, ISS
- rmnd5a (required for meiotic nuclear division 5 homolog A): enables, IEA; ISS | contributes to, IBA
- tnfaip1 (TNF alpha induced protein 1): contributes to, IBA
- hace1 (HECT domain and ankyrin repeat containing E3 ubiquitin protein ligase 1): enables, IEA; ISS
- traf6 (TNF receptor associated factor 6): enables, IEA; ISS
- kctd10 (potassium channel tetramerization domain containing 10): contributes to, IBA

Genes annotated directly: enables, IEA (81):
- anapc11 (anaphase promoting complex subunit 11)
- ankib1 (ankyrin repeat and IBR domain containing 1)
- arel1 (apoptosis resistant E3 ubiquitin protein ligase 1)
- arih2 (ariadne RBR E3 ubiquitin protein ligase 2)
- birc6 (baculoviral IAP repeat containing 6)
- cbl (Cbl proto-oncogene, E3 ubiquitin protein ligase)
- cblb (Cbl proto-oncogene B, E3 ubiquitin protein ligase)
- cblc (Cbl proto-oncogene C)
- chmp3 (charged multivesicular body protein 3)
- fancl (FA complementation group L)
- g2e3 (G2/M-phase specific E3 ubiquitin protein ligase)
- hectd1 (HECT domain containing E3 ubiquitin protein ligase 1)
- hectd2 (HECT domain containing E3 ubiquitin protein ligase 2)
- hectd4 (HECT domain containing E3 ubiquitin protein ligase 4)
- hecw1 (HECT, C2 and WW domain containing E3 ubiquitin protein ligase 1)
- herc1 (HECT and RLD domain containing E3 ubiquitin protein ligase family member 1)
- herc2 (HECT and RLD domain containing E3 ubiquitin protein ligase 2)
- herc3 (HECT and RLD domain containing E3 ubiquitin protein ligase 3)
- herc4 (HECT and RLD domain containing E3 ubiquitin protein ligase 4)
- herc6 (HECT and RLD domain containing E3 ubiquitin protein ligase family member 6)
- huwe1 (HECT, UBA and WWE domain containing E3 ubiquitin protein ligase 1)
- itch (itchy E3 ubiquitin protein ligase)
- LOC100487584 (uncharacterized LOC100487584)
- LOC108645237
- LOC116407950 (uncharacterized LOC116407950)
- marchf4 (membrane associated ring-CH-type finger 4)
- mcph1 (microcephalin 1)
- mgrn1 (mahogunin ring finger 1, E3 ubiquitin protein ligase)
- mib1 (MIB E3 ubiquitin protein ligase 1)
- mib2 (MIB E3 ubiquitin protein ligase 2)
- mlkl (mixed lineage kinase domain-like)
- mul1 (mitochondrial E3 ubiquitin protein ligase 1)
- mul1a (mitochondrial E3 ubiquitin protein ligase 1a)
- nedd4 (NEDD4 E3 ubiquitin protein ligase)
- nedd4l (NEDD4 like E3 ubiquitin protein ligase)
- pdzrn3 (PDZ domain containing ring finger 3)
- ppil2 (peptidylprolyl isomerase like 2)
- rag1 (recombination activating gene 1)
- rbbp6 (RB binding protein 6, ubiquitin ligase)
- rbx1 (ring-box 1, E3 ubiquitin protein ligase)
- rfwd3 (ring finger and WD repeat domain 3)
- rnf14.2 (ring finger protein 14 gene 2)
- rnf14.3 (ring finger protein 14 gene 3)
- rnf14.4 (ring finger protein 14 gene 4)
- rnf14.5 (ring finger protein 14 gene 5)
- rnf144a (ring finger protein 144A)
- rnf144b (ring finger 144B)
- rnf151 (ring finger protein 151)
- rnf157 (ring finger protein 157)
- rnf181 (ring finger protein 181)
- rnf185 (ring finger protein 185)
- rnf19a (ring finger protein 19A, RBR E3 ubiquitin protein ligase)
- rnf19b (ring finger protein 19B)
- rnf20 (ring finger protein 20)
- rnf217 (ring finger protein 217)
- rnf220 (ring finger protein 220, gene 1)
- rnf31 (ring finger protein 31)
- rnf40 (ring finger protein 40, E3 ubiquitin protein ligase)
- rnf5 (ring finger protein 5)
- rnf8 (ring finger protein 8, E3 ubiquitin protein ligase)
- smurf1 (SMAD specific E3 ubiquitin protein ligase 1)
- smurf2 (SMAD specific E3 ubiquitin protein ligase 2)
- stub1 (STIP1 homology and U-box containing protein 1, E3 ubiquitin protein ligase)
- trim24 (tripartite motif containing 24)
- trim33 (tripartite motif containing 33)
- trip12 (thyroid hormone receptor interactor 12)
- ube2h (ubiquitin conjugating enzyme E2 H)
- ube2n (ubiquitin conjugating enzyme E2 N)
- ube2q2 (ubiquitin conjugating enzyme E2Q family member 2)
- ube3a (ubiquitin protein ligase E3A (human papilloma virus E6-associated protein, Angelman syndrome))
- ube3b (ubiquitin protein ligase E3B)
- ube3c (ubiquitin protein ligase E3C)
- ube4a (ubiquitination factor E4A)
- ube4b (ubiquitination factor E4B)
- ubox5 (U-box domain containing 5)
- ubr5 (ubiquitin protein ligase E3 component n-recognin 5)
- uhrf1 (ubiquitin-like with PHD and ring finger domains 1)
- uhrf2 (ubiquitin-like with PHD and ring finger domains 2, E3 ubiquitin protein ligase)
- wdsub1 (WD repeat, sterile alpha motif and U-box domain containing 1)
- wwp1 (WW domain containing E3 ubiquitin protein ligase 1)
- wwp2 (WW domain containing E3 ubiquitin protein ligase 2)

Genes annotated directly: enables, IEA; IBA (11):
- obi1 (ORC ubiquitin ligase 1)
- marchf11 (membrane associated ring-CH-type finger 11)
- brca1 (breast cancer 1)
- marchf9 (membrane associated ring-CH-type finger 9)
- rnf123 (ring finger protein 123)
- hectd3 (HECT domain containing E3 ubiquitin protein ligase 3)
- prpf19 (pre-mRNA processing factor 19)
- XB5786944 (provisional ortholog of ligand of numb-protein X 2)
- cnot4 (CCR4-NOT transcription complex subunit 4)
- rnf213 (ring finger protein 213)
- rspry1 (ring finger and SPRY domain containing 1)

Genes annotated directly: enables, ISS (5):
ube2m, ube2w, xiap, znrf1, znrf3

Genes annotated directly: enables, IBA (22):
lnx1, lnx2, LOC100494793, marchf2, marchf3, mylip, nsmce1, pecr, pex12, rbck1, rnf113a, rnf13, rnf130, rnf141, rnf149, rnf150, rnf169, rnf182, rnf213.2, rnf214, traf2, trim36

Further genes annotated to more specific terms (193):
ube2z, rnf7, tmem129, rnft1, rnf139, rffl, traf3ip3, bard1, pex2, rnf180, LOC100492804, ube2a, sh3rf2, LOC100487577, rnf167, trim55, rnf34, mex3c, LOC101734110, LOC100488610, rnf138, rnf114, brap, traf4, ube2g2,
rchy1, c7h10orf90, trim69.2, rnf4, rnf128, rnf43, traf1, ube2k, MGC147490, mkrn3, ube3d, lonrf1, ube2r2, nosip, nhlrc3, ube2o, rnf11.2, rnf44, bfar, trim23, trim32, ube2e3, traip, trim69, neurl1b,
fbxo30, ube2b, rnf152, wdr24, rnf115, XB5864909, mkrn1, XB5961859, siah3, rnf2, rnf26, ark2c, fbxo40, ube2j2, rnf10, marchf8, rnft2, ubr7, tor3a, dtx3, ube2d1, neurl2, neurl4, LOC100492519, LOC116408934,
LOC105947414, fbxo2, peli1, LOC100491906, LOC100490339, rnf25, nhlrc1, mycbp2, birc7, rnf121, znf692, cop1, rnf145, rnf111, nccrp1, trim50, dtx3-like, neurl1, dtx2, ubr1, ube2c, ube2u, ubr3, rnf208, znf598,
e4f1, pias2, rnf183, ubr2, ring1, ark2n, trim45, shprh, neurl3, rnf125, pias4, rad18, amfr, rnf166, zfp91, birc2, topors, sh3rf1, rnf145l, ube2l3, pex10, traf5, trim8, siah2, rnf126,
siah1, rnf38, trim9, rnf170, marchf10, mid1, LOC100494722, sh3rf3, trim2, trim63, kcmf1, traf7, kremen1, cbll1, LOC105948357, mdm4, fbxo44, ttc3, peli2, rnf11, dtx3l, rnf216, traf3, rnf41, pja2,
trim59, marchf1, ube2e2, marchf7, syvn1, marchf6, trim62, LOC116412398, lonrf3, dtx1, ube2d4, mdm2, rnf223, LOC100485004, dtx4, znrf2, trim3, trim72, cdc34, ltn1, rnf225, LOC101733194, ube2ql1, rc3h1, ube2g1,
lonrf2, marchf5, ubr4, ube2d3, trim37, fbxo27, mkrn2, ube2t, LOC116406887, LOC100485429, trim54, ccnb1ip1, xnf7, ppp1r11, trim13, ube2e1, msl2, trim71

GO term: ubiquitin-protein transferase activity
Catalysis of the transfer of ubiquitin from one protein to another via the reaction X-Ub + Y = Y-Ub + X, where both X-Ub and Y-Ub are covalent linkages.
Identifier: GO:0004842
Parent terms: is a ubiquitin-like protein transferase activity
Child terms with annotated genes: ubiquitin protein ligase activity (274); ubiquitin conjugating enzyme activity (27)
